# Breast_Gwinn04_8genes

Organism: Homo sapiens
Source: GeneSigDB
Tissue: Breast
Study organism: Human
Platform: affy_HuGeneFL
Source paper: PMID 15387888, Table1a1

Table 1: Genes altered following oxythioquinox exposure. Table represents data mined from HuGeneFL microarrays (Affymetrix). All genes selected have a signal log ratio of ñ 0.6 unless otherwise noted. Representative genes for each group were selected based on their function and are shown here. Genes increased in three or more strains (n = 13)

Genes (8):
PPIB, FOS, NFKBIA, AKR1C3, RND3, JUNB, CYP2A13, PHB1
